WASH complex (GO:0071203)
Homo sapiens, miEAA, GO Annotations indirect mature

microRNAs (226):
hsa-miR-1-3p, hsa-miR-101-3p, hsa-miR-1193, hsa-miR-1206, hsa-miR-1252-3p, hsa-miR-1264, hsa-miR-1266-5p, hsa-miR-127-5p, hsa-miR-1272, hsa-miR-1273h-5p, hsa-miR-1277-3p, hsa-miR-1285-3p, hsa-miR-1290, hsa-miR-1297, hsa-miR-1304-3p, hsa-miR-1306-5p, hsa-miR-130b-3p, hsa-miR-1322, hsa-miR-140-3p, hsa-miR-142-5p, hsa-miR-143-5p, hsa-miR-145-5p, hsa-miR-147b-3p, hsa-miR-149-3p, hsa-miR-149-5p,
hsa-miR-1538, hsa-miR-181a-5p, hsa-miR-181b-5p, hsa-miR-181c-5p, hsa-miR-181d-5p, hsa-miR-183-5p, hsa-miR-185-5p, hsa-miR-1909-3p, hsa-miR-1915-5p, hsa-miR-194-5p, hsa-miR-196a-3p, hsa-miR-203a-5p, hsa-miR-206, hsa-miR-208a-3p, hsa-miR-208b-3p, hsa-miR-211-3p, hsa-miR-218-5p, hsa-miR-2355-5p, hsa-miR-25-3p, hsa-miR-26a-5p, hsa-miR-26b-5p, hsa-miR-27a-3p, hsa-miR-30b-3p, hsa-miR-30c-1-3p, hsa-miR-30c-2-3p,
hsa-miR-30c-5p, hsa-miR-3167, hsa-miR-3187-5p, hsa-miR-32-5p, hsa-miR-3202, hsa-miR-320e, hsa-miR-324-3p, hsa-miR-324-5p, hsa-miR-328-5p, hsa-miR-330-3p, hsa-miR-331-3p, hsa-miR-335-5p, hsa-miR-34a-5p, hsa-miR-3613-3p, hsa-miR-363-3p, hsa-miR-3646, hsa-miR-3663-5p, hsa-miR-3667-5p, hsa-miR-367-3p, hsa-miR-3682-3p, hsa-miR-3688-5p, hsa-miR-3689a-3p, hsa-miR-3689b-3p, hsa-miR-3689c, hsa-miR-3919,
hsa-miR-3934-5p, hsa-miR-3935, hsa-miR-3944-5p, hsa-miR-4257, hsa-miR-4270, hsa-miR-4274, hsa-miR-4306, hsa-miR-432-3p, hsa-miR-4325, hsa-miR-4422, hsa-miR-4434, hsa-miR-4441, hsa-miR-4465, hsa-miR-4468, hsa-miR-4510, hsa-miR-4516, hsa-miR-4518, hsa-miR-4519, hsa-miR-4534, hsa-miR-4635, hsa-miR-4644, hsa-miR-4684-5p, hsa-miR-4685-5p, hsa-miR-4722-3p, hsa-miR-4728-5p,
hsa-miR-4745-3p, hsa-miR-4747-5p, hsa-miR-4769-3p, hsa-miR-4772-3p, hsa-miR-483-5p, hsa-miR-484, hsa-miR-490-3p, hsa-miR-499a-5p, hsa-miR-5004-3p, hsa-miR-5189-5p, hsa-miR-5195-3p, hsa-miR-5196-5p, hsa-miR-548a-5p, hsa-miR-548ab, hsa-miR-548ac, hsa-miR-548ad-3p, hsa-miR-548ad-5p, hsa-miR-548ae-3p, hsa-miR-548ae-5p, hsa-miR-548ah-3p, hsa-miR-548aj-3p, hsa-miR-548ak, hsa-miR-548am-3p, hsa-miR-548am-5p, hsa-miR-548ao-3p,
hsa-miR-548ap-5p, hsa-miR-548aq-3p, hsa-miR-548aq-5p, hsa-miR-548ar-5p, hsa-miR-548as-5p, hsa-miR-548au-5p, hsa-miR-548av-5p, hsa-miR-548ay-5p, hsa-miR-548b-5p, hsa-miR-548bb-3p, hsa-miR-548bb-5p, hsa-miR-548c-5p, hsa-miR-548d-3p, hsa-miR-548d-5p, hsa-miR-548h-3p, hsa-miR-548h-5p, hsa-miR-548i, hsa-miR-548j-3p, hsa-miR-548j-5p, hsa-miR-548k, hsa-miR-548l, hsa-miR-548o-5p, hsa-miR-548w, hsa-miR-548x-3p, hsa-miR-548y,
hsa-miR-548z, hsa-miR-559, hsa-miR-5590-3p, hsa-miR-5590-5p, hsa-miR-5694, hsa-miR-5703, hsa-miR-582-5p, hsa-miR-591, hsa-miR-598-3p, hsa-miR-6081, hsa-miR-612, hsa-miR-6127, hsa-miR-6129, hsa-miR-613, hsa-miR-6130, hsa-miR-6132, hsa-miR-6133, hsa-miR-624-3p, hsa-miR-6502-3p, hsa-miR-6514-5p, hsa-miR-6516-3p, hsa-miR-652-3p, hsa-miR-661, hsa-miR-6716-5p, hsa-miR-6722-3p,
hsa-miR-6727-3p, hsa-miR-6731-5p, hsa-miR-6736-3p, hsa-miR-6747-3p, hsa-miR-6754-5p, hsa-miR-6760-5p, hsa-miR-6770-5p, hsa-miR-6779-5p, hsa-miR-6780a-5p, hsa-miR-6785-5p, hsa-miR-6787-3p, hsa-miR-6788-5p, hsa-miR-6799-5p, hsa-miR-6807-5p, hsa-miR-6817-5p, hsa-miR-6823-5p, hsa-miR-6835-3p, hsa-miR-6836-5p, hsa-miR-6837-5p, hsa-miR-6843-3p, hsa-miR-6847-5p, hsa-miR-6848-3p, hsa-miR-6853-3p, hsa-miR-6860, hsa-miR-6873-5p,
hsa-miR-6878-5p, hsa-miR-6883-5p, hsa-miR-6885-3p, hsa-miR-6885-5p, hsa-miR-6890-3p, hsa-miR-7-5p, hsa-miR-7106-5p, hsa-miR-7113-5p, hsa-miR-744-5p, hsa-miR-7515, hsa-miR-766-5p, hsa-miR-7843-3p, hsa-miR-802, hsa-miR-8054, hsa-miR-8082, hsa-miR-8085, hsa-miR-876-5p, hsa-miR-887-5p, hsa-miR-891a-3p, hsa-miR-9-3p, hsa-miR-9-5p, hsa-miR-92a-3p, hsa-miR-92b-3p, hsa-miR-93-3p, hsa-miR-939-3p,
hsa-miR-9500
